Organism: Homo sapiens
Source: Enrichr library DisGeNET
Set type: genes associated with a disease
Resource: https://www.disgenet.org

Genes (462):
SLC6A2, GPR26, MT-CO2, NFKB2, PPARGC1A, MLH1, HOMER1, ADCY5, PRKAR1A, CCKAR, DSCAM, PITX2, GAD1, PMS2, GRM8, SERPINE1, EDN1, NPY1R, PPM1D, GABRG2, NTRK3, GABRA2, PPP2R2B, CENPV, UNC13A,
MT-ND4, AKR1C3, DLGAP3, PENK, HTR3A, BDNF, ANG, CYP2D6, NTRK2, ALLC, MT-TH, MIR608, LRRK2, NDP, ADH1B, CACNA1A, GCH1, MPST, MYT1, ANKK1, CHMP2B, FGF9, NR5A1, TLR9, HSD11B2,
TACR3, CCND1, MT3, FABP3, NR0B1, MAP2K5, DAO, CRHR2, OXTR, ADORA2A, FHIT, WDR11, ACACA, MIR34A, GNA11, NSMF, GDNF, PTGS2, RPS4Y1, TGFBR2, MSTO1, UNC13B, NPSR1, BAIAP3, CASR,
AKR1C1, PRKAR1B, AVPR1B, TMEM132D, FAAH, HTR1A, PSMD9, PGR-AS1, DEAF1, SLC1A3, KLK3, PRPH, PRODH, SLC6A19, RXFP3, PINK1, HTR6, RBM8A, MBD5, ASIC1, MT-CO1, SOX5, RFC2, SLC6A3, EYA1,
CFH, RAI1, PROK2, MT-ND6, CHD7, MT-ND1, HMGN1, F9, BAZ1B, TTN, PMS1, TRPM2, PSEN1, NLGN3, TNF, GLI2, UCN3, RBFOX3, BRCA2, SMC1A, CREB1, TAF15, HTR7, LEP, TARDBP,
MT-TS1, PFN1, ASIC4, FIG4, MT-TW, NEK1, GRP, WFS1, DUSP6, GRIA1, HIVEP2, TRPC5, NDRG2, NEFH, ANOS1, SCLY, RAD21, PDGFB, PKD2L1, TAC1, ALDH1A1, MT-TF, FUS, VCP, GSTM1,
MTHFR, CHPT1, FGF8, FGD1, YY1, PRKN, PNN, NPY, MCL1, TMEM106B, MIR4717, PON2, BMS1, HNRNPA1, AAAS, C9orf72, SLC18A2, MC4R, NQO2, GLE1, HNRNPH2, UMOD, BACE2, KISS1, BTG3,
CHRNA2, FMR1, RNF125, C1QL1, SQSTM1, PVALB, F8, AVP, KCTD17, AR, DRD4, PTK7, MLH3, CAMKK2, BDNF-AS, IGF2, SIRT1, TPH1, NGF, LXN, DHDDS, SYN1, GAL, ALDH2, MMP12,
KRAS, ELN, EAF2, NIPBL, APC, MT-TL1, CYP1A1, FBXO7, NR3C2, SLC38A1, CRHBP, CTNNBL1, MSH6, IQSEC2, GLO1, POMC, SMC3, FYN, KCNS1, MT-TS2, NR3C1, S100A10, GM2A, PRL, ACE,
HDAC8, PMP22, GPHN, MPZ, SLC26A1, MIR330, CREM, APP, SHANK1, DGCR6L, SLITRK5, SERPINB2, COMT, TSPO, CYP2B6, MSH2, CLIP2, SRPX, GALR2, PROKR2, MT-CO3, PON3, LAD1, CPOX, HTT,
FGFBP3, MCHR1, ATM, SLC6A1, RCAN1, LBP, GNRH1, CFAP410, MC1R, MATR3, AKR1A1, GTF2I, NUCB2, COL25A1, PSMB6, EPHA4, IL6, CES2, DLL1, RIEG2, CACNA1C, CECR, MAP3K10, ERBB4, ARHGEF9,
TPH2, FGF17, FGFR1, TREM2, ADRB2, STMN1, ABCB1, DBH, IL1B, CDCA8, S100B, GNRHR, MIR488, ATXN2, FLII, ACBD5, PRNP, ADCYAP1, OPTN, IL13, PQBP1, TCN1, FTO, GTF2IRD1, TBL2,
ATP1A3, PARK7, TOR1A, NFIX, MBP, HTR2A, GALR3, NRG3, SAT1, LIMK1, SETD5, CAT, HBB, CLN3, ENDOU, DRD2, XK, CCNF, ADORA1, ESR2, GNAS, FABP5, ARRB2, PAH, CBLL2,
MT-TQ, CTNND2, EP300, ESR1, SNORD116@, HTR2C, DBI, ACHE, MAGED1, IGF1, CHCHD10, SLC33A1, OR2AG1, SGCE, TBK1, CCKBR, APOE, CHRNA4, MIR22, IGFBP2, OXT, RNF41, TTC19, KPTN, IFNG,
FKBP5, CDKN2A, VPS13A, FABP7, JPH3, MAPT, NKX2-1, FEV, TACR1, NLGN4Y, FLT4, CRHR1, DNM2, TAM, GRIA2, APRT, MECP2, GAD2, PDE10A, WAC, CXCL8, EIF4EBP1, GPR101, TEMPS, FOLH1,
SYNM, CARTPT, NF2, SPRY4, ADCYAP1R1, TP53, BAG3, OPRM1, KISS1R, AGTR1, GABRA6, OCRL, ALDH5A1, MYD88, DLG4, TENM1, ANK3, ARSI, PAK3, GRN, RAPGEF3, TAC3, SLC1A1, AGTR2, DCTN1,
CYP2C19, CASP1, WAS, FKBP4, BRCA1, LEF1, LIAS, CYP17A1, NPS, EXOSC6, MT-ND2, MUL1, CNR1, DDIT4, SOD1, UBQLN2, SSPOP, CCK, EGR1, PLXNA2, AGT, ZNF804A, MT-ND5, KMT2A, FAN1,
CYP2E1, VAPB, USP8, PIK3CA, TAL1, SLC6A4, H19-ICR, NPFF, NR1H2, IGF1R, DDC, AIP, PDE4B, HTR1B, KRT7, PDE11A, DLX4, CDH23, EPCAM, ACSL4, SLC1A2, RGS2, ALPL, SRD5A1, GABRB3,
HSPG2, SRY, DGCR6, TSC2, MAOA, HMBS, HS6ST1, ARSD, CISH, PON1, LINC02210-CRHR1, CRH

Gene list: Anxiety
